Organism: Drosophila melanogaster
Source: FlyBase gene groups

Members (3):
- bib (big brain)
- Drip (drip)
- Prip (prip)

Gene group: Aquaporins (AQP)
Identifier: FBgg0000645
Parent terms: subgroup of Water channel proteins (WCP)
